Set: Abnormal Ulna Morphology (MP:0005108)
Species: Mus musculus
Database: Enrichr library KOMP2 Mouse Phenotypes 2022
Set type: genes associated with a phenotype
Resource: https://www.mousephenotype.org/

Genes (15):
- Ift80 (intraflagellar transport 80)
- Tram2 (translocating chain-associating membrane protein 2)
- Phex (phosphate regulating endopeptidase homolog, X-linked)
- Col9a2 (collagen, type IX, alpha 2)
- Sik3 (SIK family kinase 3)
- Cpap (centrosome assembly and centriole elongation protein)
- Duoxa2 (dual oxidase maturation factor 2)
- Slc29a4 (solute carrier family 29 (nucleoside transporters), member 4)
- Col1a2 (collagen, type I, alpha 2)
- Cyp27b1 (cytochrome P450, family 27, subfamily b, polypeptide 1)
- Tent5a (terminal nucleotidyltransferase 5A)
- Ltbp1 (latent transforming growth factor beta binding protein 1)
- Fgf3 (fibroblast growth factor 3)
- Lrrk1 (leucine-rich repeat kinase 1)
- Fbn2 (fibrillin 2)
